Organism: Mus musculus
Source: Alliance of Genome Resources curated wild-type expression
Aspect: anatomical structure

Genes expressed here (41):
- Nos1 (nitric oxide synthase 1, neuronal): (TS23, RNA in situ) PMID:24155296
- Elavl2 (ELAV like RNA binding protein 2): (TS22, RNA in situ) PMID:34321999
- Grin2b (glutamate receptor, ionotropic, NMDA2B (epsilon 2)): (TS26, western) PMID:21576927
- Nr2e1 (nuclear receptor subfamily 2, group E, member 1): (TS22, western) PMID:21368052
- Magel2 (MAGE family member L2): (TS22, RNA in situ) PMID:18799476
- Gad1 (glutamate decarboxylase 1): (TS25, RNA in situ) PMID:21368052
- Zfp503 (zinc finger protein 503): (TS22, RNA in situ) PMID:18799476
- Efna5 (ephrin A5): (TS24, immunohistochemistry) PMID:19576892; (TS26, immunohistochemistry) PMID:19576892; 2 more
- Sema3f (sema domain, immunoglobulin domain (Ig), short basic domain, secreted, (semaphorin) 3F): (TS22, RNA in situ) PMID:17329426
- Foxg1 (forkhead box G1): (TS23, immunohistochemistry) PMID:21368052
- Arx (aristaless related homeobox): (TS22, immunohistochemistry) PMID:18799476
- Hap1 (huntingtin-associated protein 1): (TS22, RNA in situ) PMID:18799476
- Id4 (inhibitor of DNA binding 4): (TS23, RNA in situ) PMID:16766700
- Slit1 (slit guidance ligand 1): (TS22, RNA in situ) PMID:17329426
- Epha5 (Eph receptor A5): (TS24, immunohistochemistry) PMID:19576892
- Sema6a (sema domain, transmembrane domain (TM), and cytoplasmic domain, (semaphorin) 6A): (TS26, RNA in situ) PMID:22821687
- Tspyl2 (TSPY-like 2): (TS26, western) PMID:21576927
- Gucy1a1 (guanylate cyclase 1, soluble, alpha 1): (TS23, RNA in situ) PMID:24155296
- Dmrt2 (doublesex and mab-3 related transcription factor 2): (TS26, RNA in situ) PMID:41630050; (TS20, RNA in situ) PMID:41630050
- Pou3f2 (POU domain, class 3, transcription factor 2): (TS26, immunohistochemistry) PMID:21368052
- Dmrta2 (doublesex and mab-3 related transcription factor like family A2): (TS20, RNA in situ) PMID:41630050; (TS26, RNA in situ) PMID:41630050
- Ebf1 (early B cell factor 1): (TS22, RNA in situ) PMID:18799476
- Dmrtb1 (DMRT-like family B with proline-rich C-terminal, 1): (TS26, RNA in situ) PMID:41630050; (TS20, RNA in situ) PMID:41630050
- Aif1 (allograft inflammatory factor 1): (TS24, immunohistochemistry) PMID:31712428; (TS27, immunohistochemistry) PMID:31712428
- Tubb3 (tubulin, beta 3 class III): (TS23, immunohistochemistry) PMID:21368052
- Atcay (ATCAY kinesin light chain interacting caytaxin): (TS22, RNA in situ) PMID:34321999
- Gsx2 (GS homeobox 2): (TS24, RNA in situ) PMID:21368052
- Dlx1 (distal-less homeobox 1): (TS25, RNA in situ) PMID:21368052
- Gbx2 (gastrulation brain homeobox 2): (TS22, RNA in situ) PMID:18799476
- Bdnf (brain derived neurotrophic factor): (TS24, northern) PMID:16054725
- Usp25 (ubiquitin specific peptidase 25): (TS24, RNA in situ) PMID:10644437
- Ascl1 (achaete-scute family bHLH transcription factor 1): (TS25, RNA in situ) PMID:21368052
- Gap43 (growth associated protein 43): (TS22, RNA in situ) PMID:34321999
- Dmrta1 (doublesex and mab-3 related transcription factor like family A1): (TS20, RNA in situ) PMID:41630050
- Sox8 (SRY (sex determining region Y)-box 8): (TS22, RNA in situ) PMID:18799476
- Ntn1 (netrin 1): (TS22, RNA in situ) PMID:11060242
- Skor1 (SKI family transcriptional corepressor 1): (TS22, RNA in situ) PMID:18799476
- Pax6 (paired box 6): (TS23, immunohistochemistry) PMID:21368052; (TS26, RNA in situ) PMID:22821687
- Cxcr4 (C-X-C motif chemokine receptor 4): (TS24, immunohistochemistry) PMID:21220100
- Lhx6 (LIM homeobox protein 6): (TS23, RNA in situ) PMID:21368052
- Neurog2 (neurogenin 2): (TS22, western) PMID:21368052

Further genes annotated to more specific terms (1):
- Lsamp (limbic system-associated membrane protein)

Structure: subpallium
Identifier: EMAPA:38193
Parent terms: part of telencephalon
Child terms with annotated genes: triangular septal nucleus (1); nucleus of anterior commissure (2); substantia inominata (1); cortical amygdalar area (2)
